Compound: TEDISAMIL
Species: Homo sapiens
Database: DGIdb

Targets (40):
- KCNH8 (potassium voltage-gated channel subfamily H member 8): blocker; ChEMBL
- KCNA2 (potassium voltage-gated channel subfamily A member 2): blocker; ChEMBL
- KCNH6 (potassium voltage-gated channel subfamily H member 6): blocker; ChEMBL
- KCNG1 (potassium voltage-gated channel modifier subfamily G member 1): blocker; ChEMBL
- KCNB1 (potassium voltage-gated channel subfamily B member 1): blocker; ChEMBL
- KCNH5 (potassium voltage-gated channel subfamily H member 5): blocker; ChEMBL
- KCNS1 (potassium voltage-gated channel modifier subfamily S member 1): blocker; ChEMBL
- KCNV1 (potassium voltage-gated channel modifier subfamily V member 1): blocker; ChEMBL
- KCNH7 (potassium voltage-gated channel subfamily H member 7): blocker; ChEMBL
- KCNH4 (potassium voltage-gated channel subfamily H member 4): blocker; ChEMBL
- KCNS2 (potassium voltage-gated channel modifier subfamily S member 2): blocker; ChEMBL
- KCNQ1 (potassium voltage-gated channel subfamily Q member 1): blocker; ChEMBL
- KCNA7 (potassium voltage-gated channel subfamily A member 7): blocker; ChEMBL
- KCNA4 (potassium voltage-gated channel subfamily A member 4): blocker; ChEMBL
- KCNQ3 (potassium voltage-gated channel subfamily Q member 3): blocker; ChEMBL
- KCNQ4 (potassium voltage-gated channel subfamily Q member 4): blocker; ChEMBL
- KCND2 (potassium voltage-gated channel subfamily D member 2): blocker; ChEMBL
- KCNC1 (potassium voltage-gated channel subfamily C member 1): blocker; ChEMBL
- KCNG2 (potassium voltage-gated channel modifier subfamily G member 2): blocker; ChEMBL
- KCNH1 (potassium voltage-gated channel subfamily H member 1): blocker; ChEMBL
- KCNQ2 (potassium voltage-gated channel subfamily Q member 2): blocker; ChEMBL
- KCNG4 (potassium voltage-gated channel modifier subfamily G member 4): blocker; ChEMBL
- KCNC2 (potassium voltage-gated channel subfamily C member 2): blocker; ChEMBL
- KCNH2 (potassium voltage-gated channel subfamily H member 2): blocker; ChEMBL
- KCNV2 (potassium voltage-gated channel modifier subfamily V member 2): blocker; ChEMBL
- KCNH3 (potassium voltage-gated channel subfamily H member 3): blocker; ChEMBL
- KCNA3 (potassium voltage-gated channel subfamily A member 3): blocker; ChEMBL
- KCNF1 (potassium voltage-gated channel modifier subfamily F member 1): blocker; ChEMBL
- KCNA6 (potassium voltage-gated channel subfamily A member 6): blocker; ChEMBL
- KCND1 (potassium voltage-gated channel subfamily D member 1): blocker; ChEMBL
- KCNQ5 (potassium voltage-gated channel subfamily Q member 5): blocker; ChEMBL
- KCNS3 (potassium voltage-gated channel modifier subfamily S member 3): blocker; ChEMBL
- KCND3 (potassium voltage-gated channel subfamily D member 3): blocker; ChEMBL
- KCNC3 (potassium voltage-gated channel subfamily C member 3): blocker; ChEMBL
- KCNA1 (potassium voltage-gated channel subfamily A member 1): blocker; ChEMBL
- KCNA5 (potassium voltage-gated channel subfamily A member 5): blocker; ChEMBL
- KCNA10 (potassium voltage-gated channel subfamily A member 10): blocker; ChEMBL
- KCNB2 (potassium voltage-gated channel subfamily B member 2): blocker; ChEMBL
- KCNG3 (potassium voltage-gated channel modifier subfamily G member 3): blocker; ChEMBL
- KCNC4 (potassium voltage-gated channel subfamily C member 4): blocker; ChEMBL
